LOCAL HISTOGRAM EMPHYSEMA PATTERN
Homo sapiens, Enrichr library GWAS Catalog 2025

Set type: genes mapped to variants associated with a trait
Resource: https://www.ebi.ac.uk/gwas

Genes (10):
- MMP12 (matrix metallopeptidase 12)
- CYP2A6 (cytochrome P450 family 2 subfamily A member 6)
- TGFB2 (transforming growth factor beta 2)
- MYO1D (myosin ID)
- CHRNA3 (cholinergic receptor nicotinic alpha 3 subunit)
- RIN3 (Ras and Rab interactor 3)
- HYKK (hydroxylysine kinase)
- HHIP (hedgehog interacting protein)
- VWA8 (von Willebrand factor A domain containing 8)
- CHRNA5 (cholinergic receptor nicotinic alpha 5 subunit)
